Organism: Homo sapiens
Source: CellMarker 2.0
Tissue: Pancreas
Condition: normal

Marker genes (1):
- SST (somatostatin): experiment (PMID 30865899)

Cell type: δ cell, Pancreas
Cell Ontology: CL:0000173
Papers: Single-Cell Heterogeneity Analysis and CRISPR Screen Identify Key β-Cell-Specific Disease Genes. Cell reports 2019 (PMID 30865899)
